# tRNA-4-demethylwyosine synthase activity

Organism: Homo sapiens
Source: Gene Ontology annotations
Aspect: molecular function
Evidence codes: IEA electronic annotation

Catalysis of the reaction: pyruvate + S-adenosyl-L-methionine + N1-methylguanine37 in tRNAPhe = L-methionine + 5'-deoxyadenosine + carbon dioxide + H2O + 4-demethylwyosine37 in tRNAPhe.

Genes annotated directly (2):
- TYW1 (tRNA-yW synthesizing protein 1 homolog): enables, IEA
- TYW1B (tRNA-yW synthesizing protein 1 homolog B): enables, IEA

Identifier: GO:0102521
Parent terms: is a oxo-acid-lyase activity; is a catalytic activity, acting on a tRNA
